Organism: Mus musculus
Source: ChIP-Atlas target genes
Method: ChIP-seq peaks within 1 kb of the transcription start site, averaged over public experiments; at most 1,000 genes are listed

Genes ranked by mean peak score (1000):
Kmt2a Fam8a1 Ranbp6 Sarnp Ormdl2 Fbxw7 Phip St3gal2 Rcan1 Usp12 Hspe1 Hspd1 Taf9 Rad17 Ak6 Nvl Brd10 Mageb3 Ctdspl2 C2cd5 Vamp4 Pelp1 Celf5 Rubcn Fyttd1
Znrf1 Dynlt2a2 Dynlt2a3 Tcte3 Fdxacb1 Cfap68 Mfn2 Atp2b1 Sspn Kras Fam98a Ccdc85c Ermardl1 Ermardl2 Ermard Mtf1 Pdrg1 Zbtb47 Homer3 Calr Spink10 Fbxo38 Ube2n Tmem94 Hdgf
Abi2 Mafa Gtf2a2 Asxl1 Angel1 Add1 Rabgap1l Ncdn AU040320 Golga1 Thrap3 Crtc1 Ugp2 Oasl1 Vcpip1 Sntb2 Zfp740 Socs2 Phf23 Tob2 Nfkb2 Rab8b Commd2 Ggnbp2 Pou2f2
Cfdp1 Pik3ca Ythdf3 Ptma Tmem39a Ilrun Sumo2 Hspa8 Slc12a4 Pgap1 Rbx1 Shisa5 Mars2 Trim62 Csnk2a1 Gm2237 Trim39 Irf2bpl Dnm1 Zfand3 Mettl9 Cep41 Phactr4 Dennd1a Aplp2
Prrc2b Npcd Cbx6 Rgl2 Fabp3 Camta2 Foxp4 Epb41 Rab1a Tut4 Cluh Asrgl1 Taf11 Anks1 Ppm1l Pcif1 Polk Cert1 Gpatch8 Ap1g1 Abat Atxn7l3 Mitf Ppp2r5b Zbtb2
Heatr5a Akirin1 Mbip Pou2f1 Rac1 Klhdc10 Ptms Ints9 Hmbox1 Mmgt2 Lrrc75a Cul5 Kmt2d Maz Tlk2 Calm2 Uck2 Trip12 Fbxo36 Gipc1 Dap3 Tmem198 Chpf Cfap20 Kat6a
Mnt Smim13 Slc12a6 Ptprs Rev3l Calcoco1 Trim33 Kdm4c Usf3 Mapk14 Ube2b Tfam Srd5a3 Zfp384 Tmem170b Zfp335 Tgif2 Triap1 Gatc Phf10 Picalm Bcdin3d Usp32 Zfp143 Zfp668
Trappc9 Rad23b Wtip Gmcl1 Ccnh Svbp Usp35 Kctd21 Helz Lrp6 Srsf9 Mbd2 Snx27 Abhd17c Ubl3 Eif4e Pcbp2 Ext1 Mettl25 Ccdc59 Tmpo Kmt2c Foxj3 Eps15 Smim15
Spire2 Rfx3 Syncrip 1700066M21Rik Zfp523 Prkar2b Usp34 Ssbp2 Frg2f1 Phlda3 Ddx5 Cep95 Kpnb1 Btrc Rictor Rhoq Dgkh Marchf7 Fzd7 Bcl2l2 Anapc5 St3gal5 Mnat1 Azin1 Irs2
Plag1 Klf10 Macf1 Cic Ift81 Ppp1cb Sp3 Sde2 Ep300 Trp53bp2 Zmym4 Camk2d Dynlt1b Asmt Tsc1 Ppp1ca Mbd3 Atp5mc2 Tbc1d14 Smg7 Eif1 Ptpn11 Sertad2 Ctnnb1 Ldha
Abcc5 Capn7 Sec62 Ahdc1 Gabbr1 Dazap2 Orc4 Mbd5 Ubap2l Ltap1 Abi1 Ube2d3 Asb7 Smim7 Dipk2a Ube2r2 Aftph Kdm2a Ubr5 Blmh Ccsap Tbc1d10c Ctxn1 Aktip Zfp217
Ctbp1 Ubxn1 Rnf215 Ndrg3 Lztr1 Banp Tbck Aimp1 Klf4 Prdx1 Slc39a13 Pbld2 Hnrnph3 Slc25a29 Nras Hlcs Tpk1 Pkd1 Rai1 Unc5a Cfap74 Atp7b Alg11 Akt2 Trappc8
Pik3r3 Actr3 Septin2 Hdlbp Rap2b Mob4 Otub1 Pbx3 Cpped1 Sertad1 Slc25a15 Zfp664 Ccdc92 2310061I04Rik Phf7 Bap1 Mkln1 Trip4 Csnk1g1 Mlf2 Zfp787 Fnbp1l Rps16 Mpc2 Dcaf6
Mtss2 Zc3h4 Pfn2 Gpbp1 Pgk1 Ppat Pak2 Paics Tex2 Actb Upf3a Tmem134 Aip Nptn Smarcd1 Vcl Apbb1 Tef Crebrf Srr Smg6 Fem1b Gsn Snx16 Zfp341
Wiz 1700025G04Rik Arid3a Hsp90ab1 Ddx42 Ccdc47 Mllt3 Fchsd2 Setd1a Psip1 Ubqln4 Lamtor2 Sbno1 Nuf2 Zfp978 Spred1 Ldb1 Tbc1d13 Uri1 Susd6 Gatad2a Tmem248 Snrnp27 Phb2 Emg1
Foxo3 Cmpk1 Setd5 Eef1a1 Zfp821 Erlin1 Cdk7 Naa35 Rpgrip1l Fto Atxn7l2 Cyrib Sbk1 Camkk1 Samd1 Ago3 Hibch Chst11 Tex14 Tmem135 Otulin Yars1 S100pbp Ing2 Ubr4
Cbx8 Vps29 Rad9b Tent4a Dgcr8 Btbd7 Kdm3a Ppp2ca Zmym5 Kif20b Rev1 Dclre1b Ap4b1 Fzd4 Otud7b Ece1 Dock7 Tmem240 Cacul1 Ksr1 Ube2e1 Mrpl45 Secisbp2l Hnrnpa2b1 Cbx3
Ubtf Erp29 Zfp318 Mmaa Larp4 Faah Upf2 Ago1 Zfp24 Oga Pdcd11 Atp5mk Rad51c Rffl Cdyl Nemp1 Pxn Usp2 Med13 Timm44 Scd2 Cd63 Gga1 Crebbp Arhgap35
Tuba1b Acvr1b Rgl1 Epb41l2 Arpc5 Ubb Fzd2 Marcksl1 Tmem116 Cdc42bpb Pafah1b1 Cyld Cdkn2aip Fbf1 Usp30 Esyt2 Cul3 Pomt2 Gstz1 Frs2 Ppp1r37 Smad4 Unk Trmt2a Ranbp1
Eif4a1 Pdp1 Sppl3 Tanc2 Rexo4 Sesn1 Cltc Slc4a8 Ddit3 Sfi1 Dpy19l4 Rragc Crebl2 Gtpbp6 Rock1 Hjurp A730008H23Rik Eri3 Fank1 Dhx32 Sf3b4 Rab33b Dyrk1a Atxn1l Ccdc88a
Polr2a Prpf40b Zfp524 Fiz1 Srsf10 Tmem120b Ift74 Hps5 Gtf2h1 Cep57l1 Slc44a2 Mrpl17 Bzw1 Nceh1 Ccdc88c Hmgn1 Rab3ip Ehmt1 Ttc28 Srsf4 Ddb2 Agk Pbx2 Btg2 Phldb2
Ywhae Nup62 Il4i1b Atf5 Rpusd4 Sir2l1 Cnn3 Dr1 Zfp768 Sec14l1 Gtf2a1 Pip4k2a Otud4 Sirpa Ubn1 Glyr1 Nectin3 Map3k12 Tnrc6c Tmem63b Mrpl14 Golga3 Adgrl1 Trnau1ap Gnpnat1
Zbtb35 Cln8 Clcn4 Tmem198b Dnajc14 Ube2q2 Dab2ip Prkaa1 Calm3 Ccnt2 Nipsnap2 Aldh18a1 Stk35 Prdm10 Rab1b Mex3a Hadhb Hadha Rnf38 Fnip2 Lamc1 Rpl22 Rchy1 Lcorl Trerf1
Pum2 Cc2d1b Dlg1 Ctnna1 Rabep1 Srrd Hps4 Faf1 Ifrd2 Lyrm9 Srsf1 Strn3 Ap4s1 Zbtb37 Patl1 Ncbp3 Rsbn1 Socs6 Pabir1 Thap12 Csde1 Rsbn1l Psmg1 Mllt1 Nampt
Cenatac Raly Ube2z Adam10 Arrb2 Ankrd17 Sos1 Gpbp1l1 Crlf3 Kansl1 Mink1 Lrrc42 Ift25 Fem1c Pdpk1 Vps13c Fastk Tubb5 Xndc1 Rnf121 Hapstr1 Slc35b2 Foxd2 Glis2 Cnot6
Fbxo11 Rhebl1 Pan3 Tob1 Zfp276 Vps9d1 Setd2 Rgs12 Gigyf2 Fam241a Lman1 Sh3rf1 Strn Smc3 Cotl1 Hipk2 Wasf1 Cdc40 Mex3d Irf2bp2 Pnrc1 Rbpms Gnaq Lekr1 Yrdc
1110065P20Rik Gm3636 Cops7a Ube2d2a Phf13 Ahcyl1 Pgrmc2 Rmi1 Hnrnpk Snx6 Vps37a Erf Cnot7 Zbtb12 Tnrc6a Rmnd5a Kdm3b Hbp1 Sh3bp4 Lemd2 Topbp1 Khdrbs1 C1qbp Ywhab Pafah1b2
Pals1 Tcaim Trappc5 Tbcd Luc7l2 Ripor1 Abhd10 Abca2 Sp1 Josd2 Phc2 Msi2 Dcp1a Plekho2 Taok1 Nfyc Xpr1 Tsnaxip1 Ranbp10 Ndufb6 Exo1 Chst12 Mex3b Klhl7 Akap1
Brpf1 Zbed4 Rnf2 Tent5c Fam168a Dync1li1 Srcap Gramd1a Yme1l1 Mastl Isy1 1110004F10Rik Sppl2a Oxsm Ngly1 Zfp358 Sfxn2 Nup133 Arl3 Fosl2 Nudt18 Snx30 Wwtr1 Map1s Sptlc1
Agtrap Pias1 Suz12 Srpra Slc18a1 Foxred1 Atp6v1b2 Ptp4a2 1700113H08Rik Tmem245 Yes1 Fbxo28 Patz1 Rhbdd2 Ing1 Cops3 Mtmr14 Arhgef10 Lurap1 Zfp579 Rp9 Bud13 Lrrc8d Eif4h Trak2
Kif7 Foxn2 Epc2 Rap2a Atp9b Rdx Wdr12 Carf Krcc1 Ccng2 Nfe2l2 Cdc25a Dnaja2 Slc48a1 Pmepa1 Ap1b1 Txn2 Krr1 Hdac7 Ctcf Srp72 Rc3h2 Tex10 Slc38a2 Tsc22d1
Arid1a Cdv3 Clcf1 Avpi1 Mllt10 Plagl1 Snx25 Ube4b Ppp2r5a Rundc3a Mtbp Mrpl13 Ndufb5 Mrpl47 Mrps33 Klf11 Adamtsl4 Lyst Ube2d1 Pdia6 Fmc1 Flot2 Adnp Uspl1 Dnajc13
Zfp219 Khsrp Sdhaf2 Gdi2 Cpsf7 Rasa1 Wbp1l Taf5 Fam227b Dtwd1 Senp7 Pten Sf3b6 Ppm1a Socs3 Ptpn9 Atg101 Tsga10 Tom1l2 Drc3 Ttc13 H3f3b Arv1 Tbl1xr1 Rufy1
Larp1 Crkl Auts2 Park7 Ttc21b Eif1ad Banf1 Vps26b Ncapd3 Kiz Psap Kdm5b Trim3 Spata1 Gng5 Hmgn2 Ttc17 Rbpj Dhx35 Rmnd1 Dcph1 Zc3h3 Fasn Pip4k2b Zbtb8os
Rbbp4 Ubr3 Prpf40a Arl6ip6 Rps20 Sema4c Slc25a4 St3gal4 Dgcr2 Msl1 Smo Eef1g Ccdc12 Brpf3 Klf3 Ppp1r21 Ogfod3 Hexd Aspscr1 Tmem50b Rfx1 Pus10 Chrac1 C2cd2l Klhl8
Itm2b Qtman Wipf2 Slc16a1 Rap1b Gnb2 Sik3 Srebf2 Ints12 Gstcd E130308A19Rik Ccni 2010109A12Rik Rnf214 Pcsk7 Pura Hexim1 Slc5a6 Cdk12 Atraid Zfp628 Sipa1l1 Mpzl1 Smap2 Stag1
Cnep1r1 Cat Gss Ankrd13d Csad Szrd1 Dedd Ddi2 Crip2 Hif1a H2-DMa Brd2 Tsc22d4 Frmd4b Klhl12 Mgat1 Sez6 Suclg2 Ppp3cb Cln6 Lpp Ing3 Dbp Cdip1 Senp8
Myo9a Gskip Atg2b Sesn2 Hp1bp3 Wdr25 Wars1 Hip1 Celf1 Tdp2 Acot13 Ss18l2 Atp8b2 Agfg1 Hivep1 Rps6ka1 Sf3a1 Ppfibp1 Ccdc157 Vps26a Ncam1 Hey2 Nckipsd Pias3 Vps18
Nuak1 Btaf1 Sp2 Rhbdl3 Mpp3 Ptdss2 Ascc3 Tsg101 Ptprz1 Rfng Gps1 Trim37 Tom1 Ppp1r15b Bcl9 Wnk1 Stx4a Ube2q1 Slc35a1 Nyap1 Cacna1h Ptbp3 Zfp653 Zfand2b Gtf2h2
Soat1 Ints3 Elp5 Ctdnep1 Cdk9 Opn3 Rcor1 Sh3glb1 Etf1 Amotl2 Urb2 Taf5l Snap29 Pi4ka Ubtd2 Swi5 Golga2 Hcfc2 Fkbp8 Osbpl6 Atpaf1 Uhmk1 Mboat2 Cnih3 Osbpl9

Factor: Maz (MYC-associated zinc finger protein (purine-binding transcription factor))
